MutSalpha complex
Canis lupus familiaris, Gene Ontology annotations

A heterodimer involved in the recognition and repair of base-base and small insertion/deletion mismatches. In human the complex consists of two subunits, MSH2 and MSH6.

Identifier: GO:0032301
Synonyms: MSH2/MSH6 complex
Parent terms: is a mismatch repair complex; is a nuclear protein-containing complex
Aspect: cellular component
Evidence codes: IBA biological aspect of ancestor; IEA electronic annotation

Genes annotated directly (3):
- MSH2 (mutS homolog 2): part of, IBA; IEA
- MSH6 (mutS homolog 6): part of, IBA; IEA
- MSH5 (mutS homolog 5): part of, IEA
